Organism: Homo sapiens
Source: miEAA, miRTarBase mature

microRNAs (53):
hsa-miR-3159, hsa-miR-1255a, hsa-miR-382-3p, hsa-miR-4282, hsa-miR-759, hsa-miR-7-5p, hsa-miR-6833-5p, hsa-miR-3190-3p, hsa-miR-8053, hsa-miR-329-3p, hsa-miR-503-3p, hsa-miR-371a-5p, hsa-miR-186-3p, hsa-miR-371b-5p, hsa-miR-7156-3p, hsa-miR-541-5p, hsa-miR-670-3p, hsa-miR-3978, hsa-miR-551b-5p, hsa-miR-216b-5p, hsa-miR-3117-5p, hsa-miR-1206, hsa-miR-4302, hsa-miR-8485, hsa-miR-340-5p,
hsa-miR-1255b-5p, hsa-miR-3613-3p, hsa-miR-616-5p, hsa-miR-6832-5p, hsa-miR-374a-3p, hsa-miR-372-5p, hsa-miR-6516-3p, hsa-miR-3149, hsa-miR-145-3p, hsa-miR-4666b, hsa-miR-150-5p, hsa-miR-4694-5p, hsa-miR-4289, hsa-miR-411-5p, hsa-miR-603, hsa-miR-373-5p, hsa-miR-590-3p, hsa-miR-4735-5p, hsa-miR-885-5p, hsa-miR-644a, hsa-miR-6077, hsa-miR-6861-5p, hsa-miR-4775, hsa-miR-362-3p, hsa-miR-8084,
hsa-miR-6717-5p, hsa-miR-3941, hsa-miR-4752

microRNA set: C8orf37
